macrophage activation
Danio rerio, ZFIN single-gene phenotypes, by affected structure or process

A change in morphology and behavior of a macrophage resulting from exposure to a cytokine, chemokine, cellular ligand, or soluble factor.

Identifier: GO:0042116
Synonyms: macrophage polarization
Parent terms: is a myeloid leukocyte activation
Child terms with annotated genes: microglial cell activation (2); macrophage activation involved in immune response (1)
Aspect: biological process

Genes whose perturbation gives this phenotype (1):
- nlrc3l (NLR family, CARD domain containing 3-like): (increased process quality) nlrc3l<st73/st73>; gl22Tg ZDB-PUB-140130-1

Further genes annotated to more specific terms (3):
cxcr3.2 gba1 pink1
